mmu-miR-3080-5p
Mus musculus, DIANA-TarBase v9

Targets supported by HITS-CLIP (3):
G3bp2 Map3k14 Slc6a6
